Organism: Homo sapiens
Source: ChEA3 tissue library, colon
Content: genes co-expressed with the factor in samples of this tissue

Co-expressed genes (300):
CCDC120, SYT7, AGRN, ITGB4, MROH6, GRIN2D, ANXA10, WWC1, SP6, C1orf116, GPRC5A, EPS8L1, P4HB, SACK1H, ITPR3, ATP13A2, PLXNB2, BAIAP2L1, CERS2, PPP1R13L, LMTK3, ADM2, AC005077.14, TRAF4, CTSE,
TRIM29, BCL2L1, PLEKHN1, DVL1, CDH3, SULT1C2, ZNF488, SLC25A1, FBXO2, CAPN1, PLCB3, PRSS22, MST1R, ADGRG6, KRT19, TFF2, SCARB1, SPNS2, FOXP4, MNMIP1, MYOM3, SLC6A8, LSR, SORD, ARHGEF19,
REG4, PERM1, DRC4, PLIN3, LACTB2, GALE, CEACAM18, ETV4, TFF1, GPT2, PDX1, IGSF3, KRT15, EVPL, NIPSNAP1, SEZ6L2, NECTIN2, HKDC1, MAL2, EIF6, NTF4, PALM3, LMTK1, MYRFL, KLK8,
MAFG, XPNPEP1, CARD10, QSOX1, RHBDF1, ADAMTSL5, MLXIPL, PABPC1L, PLXNA3, BCAN, MRGBP, IL22RA1, SLC16A3, MSLNL, PPP1R26, OTX1, ADIPOR2, TM4SF4, CYTH2, PLAAT3, MOV10, TRNP1, DIAPH1, ABHD12, ATG9B,
PPL, MYEOV, SPINT2, WDR45B, GJB5, HM13, FGFR4, TM9SF4, LSM14B, B4GALT5, HOOK2, MUC5AC, LAMA5, CDK18, IGF2BP3, MYO6, SPINT1, GTPBP2, PLEKHH3, SLC22A31, DNAJC22, SLC29A2, ALDH3B1, MAPK15, DUOX1,
SEMA4B, EPS8L2, AC112229.1, C6orf132, CUL7, MVD, MSI2, DCDC2, KB-1269D1.8, NHSL3, AHCY, BTBD16, SLC6A20, ATIC, GANAB, SREBF1, DDR1, SMG5, PKP3, SMG7, SRC, CRABP2, HTR1D, REEP6, SRSF9,
SLC4A2, CRYBG2, TNNI3, SLC52A2, GSK3A, CLDN1, AC007325.2, F11R, ASIC1, SYTL5, AP1S1, RIPK4, VAV2, H1-0, EFNB1, HOXC5, LRP5, TRAF7, RHOF, FBXO41, PRR36, GALNT14, RAI1, PI4KAP2, ANXA9,
EPB41L1, SARS2, NPM2, TRIM25, CDC42BPG, ABCA2, PTPN3, GRAMD1B, MAP3K9, SOAT2, CHTF8, NECTIN1, PCYT2, DHCR24, CAMSAP3, FBL, SMURF1, RAB11FIP4, UBE2Z, MSLN, TOP1, MYO18A, MT-ND4, CSAG2, FBXL19,
CPNE7, NXF3, CD276, TMEM139, ISYNA1, ARHGAP39, TAF4, LAMB3, RHPN1, ASPDH, NPEPPS, PRKCZ, EEF1A2, NACC1, GOLGA2P7, FTLP14, RPS21, GJB4, BCL9L, MMP15, ALDOA, MLF2, DDOST, TMEM278, IGF2BP2,
SAMD4B, MEAK7, DLX4, TM7SF2, MARCKSL1, UPK2, RHOD, SCRIB, STK36, TRIM7, SMAD3, EPHA2, MT-CO2, ACY1, RASAL1, BOP1, ATP11A, DMKN, SS18L1, AP3D1, FBXL16, RNF208, NAPRT, SQLE, NHERF1,
KCNQ2, SRSF6, ERO1A, RTKN, STRN4, NTSR1, HGS, PLAGL2, FOXC1, PLCD3, BCAP31, LIF, PLEC, PRODH, ATAD3A, GABRE, UCN, MZF1, ARHGAP40, WHRN, DHRS3, SMO, HS3ST1, SEMA4G, CYP2S1,
INF2, CHPF, HAS3, GNRH2, ONECUT2, LASP1, RAC3, IQANK1, S100A16, NQO1, SLC35B2, FUOM, MRPL45, DBNDD1, LGALS3BP, HMGA1, MSH5-SAPCD1, CTNNA1, MACROH2A1, GBF1, TRIM11, ZDHHC9, BAHD1, ARVCF, SERPINA4

Transcription factor: MYRF (myelin regulatory factor)
